Organism: Homo sapiens
Source: TransmiR v3, ChIP-seq

Level 1: binding at a predicted promoter (38):
hsa-mir-10396a, hsa-mir-10401, hsa-mir-12119, hsa-mir-12121, hsa-mir-12136, hsa-mir-1302-10, hsa-mir-1302-3, hsa-mir-153-1, hsa-mir-2467, hsa-mir-26a-1, hsa-mir-26b, hsa-mir-3183, hsa-mir-340, hsa-mir-3648-1, hsa-mir-3648-2, hsa-mir-3978, hsa-mir-4440, hsa-mir-4441, hsa-mir-4485, hsa-mir-4503, hsa-mir-4659a, hsa-mir-4728, hsa-mir-4740, hsa-mir-4761, hsa-mir-4793,
hsa-mir-5696, hsa-mir-583, hsa-mir-652, hsa-mir-6724-1, hsa-mir-6724-3, hsa-mir-6752, hsa-mir-6779, hsa-mir-6810, hsa-mir-6846, hsa-mir-6859-2, hsa-mir-7-3, hsa-mir-7161, hsa-mir-760

Level 2: binding at a promoter supported by high-throughput data (41):
- hsa-mir-1322
- hsa-mir-5695
- hsa-mir-3680-1
- hsa-mir-3654
- hsa-mir-4749
- hsa-mir-4644
- hsa-mir-5047
- hsa-mir-1253
- hsa-mir-1227
- hsa-mir-6861
- hsa-mir-6892
- hsa-mir-4779
- hsa-mir-6761
- hsa-mir-1537
- hsa-mir-3656
- hsa-mir-550a-1
- hsa-mir-4655
- hsa-mir-6866
- hsa-mir-3064
- hsa-mir-2909
- hsa-mir-5001
- hsa-mir-1273c
- hsa-mir-3942
- hsa-mir-4438
- hsa-mir-6070
- hsa-mir-4515
- hsa-mir-762
- hsa-mir-8055
- hsa-mir-558
- hsa-mir-4738
- hsa-mir-5697
- hsa-mir-4782
- hsa-mir-6512
- hsa-mir-6859-3
- hsa-mir-6516
- hsa-mir-5000
- hsa-mir-1296
- hsa-mir-6789
- hsa-mir-6780a
- hsa-mir-591
- hsa-mir-877

Transcription factor: HINFP (histone H4 transcription factor)
